glucoside transport
Bos taurus, Gene Ontology annotations

The directed movement of glucosides into, out of or within a cell, or between cells, by means of some agent such as a transporter or pore. Glucosides are glycosides in which the sugar group is a glucose residue.

Identifier: GO:0042946
Parent terms: is a glycoside transport
Child terms with annotated genes: alpha-glucoside transport (1)
Aspect: biological process
Evidence codes: IEA electronic annotation

Genes annotated directly (1):
- SLC50A1 (solute carrier family 50 member 1): involved in, IEA

Further genes annotated to more specific terms (1):
- SLC5A1 (solute carrier family 5 member 1)
